Ectopic Kidney
Homo sapiens, Harmonizome dataset DisGeNET Gene-Disease Associations

A developmental defect in which a kidney is located in an abnormal anatomic position. (Human Phenotype Ontology, HP_0000086)

Link: https://www.disgenet.org/browser/0/1/0/C0238207
Set type: disease
Association: gene-disease associations curated from genetic association studies
Measurement: genetic association by data aggregation from genome-wide association and other genetic association studies

Genes (41):
ADAMTS3 ARID1A ARID1B ARID2 BRCA2 CCBE1 CCNQ CHN1 COL25A1 DACT1 DNA2 DPF2 FANCA FANCC FANCD2 FANCE FAT4 FUZ GLA GLI3 HMGA2 HOXD13 KMT2D LEMD3 MAFB
NIPBL NRIP1 PBX1 SALL1 SMARCA4 SMARCB1 SMARCC2 SMARCE1 SMS SNRPB SOX11 SOX4 SPECC1L SPINK5 VANGL1 XRCC4
